FABP6-AS1
Homo sapiens, Enrichr library lncHUB lncRNA Co-Expression

Set type: genes whose expression correlates most with the named gene across public RNA-seq samples
Resource: https://amp.pharm.mssm.edu/lnchub/

Genes (100):
- ADGB (androglobin)
- AKAP14 (A-kinase anchoring protein 14)
- ANKRD66 (ankyrin repeat domain 66)
- APOBEC4 (apolipoprotein B mRNA editing enzyme catalytic polypeptide like 4)
- ARMC3 (armadillo repeat containing 3)
- C11orf16 (chromosome 11 open reading frame 16)
- C11orf97 (chromosome 11 open reading frame 97)
- C1orf87 (chromosome 1 open reading frame 87)
- C6orf118 (chromosome 6 open reading frame 118)
- CAPSL (calcyphosine like)
- CATSPERD (catsper channel auxiliary subunit delta)
- CCDC17 (coiled-coil domain containing 17)
- CCDC33 (coiled-coil domain containing 33)
- CCDC78 (coiled-coil domain containing 78)
- CDHR3 (cadherin related family member 3)
- CDHR4 (cadherin related family member 4)
- CFAP100 (cilia and flagella associated protein 100)
- CFAP107 (cilia and flagella associated protein 107)
- CFAP141 (cilia and flagella associated protein 141)
- CFAP144 (cilia and flagella associated protein 144)
- CFAP157 (cilia and flagella associated protein 157)
- CFAP161 (cilia and flagella associated protein 161)
- CFAP184 (cilia and flagella associated protein 184)
- CFAP206 (cilia and flagella associated protein 206)
- CFAP276 (cilia and flagella associated protein 276)
- CFAP299 (cilia and flagella associated protein 299)
- CFAP43 (cilia and flagella associated protein 43)
- CFAP45 (cilia and flagella associated protein 45)
- CFAP46 (cilia and flagella associated protein 46)
- CFAP52 (cilia and flagella associated protein 52)
- CFAP53 (cilia and flagella associated protein 53)
- CFAP57 (cilia and flagella associated protein 57)
- CFAP65 (cilia and flagella associated protein 65)
- CFAP77 (cilia and flagella associated protein 77)
- CFAP90 (cilia and flagella associated protein 90)
- CFAP97D2 (CFAP97 domain containing 2)
- CFAP99 (cilia and flagella associated protein 99)
- CIBAR2 (CBY1 interacting BAR domain containing 2)
- CIMAP3 (ciliary microtubule associated protein 3)
- CIMIP1 (ciliary microtubule inner protein 1)
- CIMIP6 (ciliary microtubule inner protein 6)
- CLXN (calaxin)
- CNGA4 (cyclic nucleotide gated channel subunit alpha 4)
- CROCC2 (ciliary rootlet coiled-coil, rootletin family member 2)
- DCDC2B (doublecortin domain containing 2B)
- DNAAF1 (dynein axonemal assembly factor 1)
- DNAAF6 (dynein axonemal assembly factor 6)
- DNAAF8 (dynein axonemal assembly factor 8)
- DNAH12 (dynein axonemal heavy chain 12)
- DNAH9 (dynein axonemal heavy chain 9)
- DNAI1 (dynein axonemal intermediate chain 1)
- DNAI2 (dynein axonemal intermediate chain 2)
- DRC1 (dynein regulatory complex subunit 1)
- DRC2 (dynein regulatory complex subunit 2)
- DRC3 (dynein regulatory complex subunit 3)
- DTHD1 (death domain containing 1)
- DYDC2 (DPY30 domain containing 2)
- DYNLRB2 (dynein light chain roadblock-type 2)
- FAM216B (family with sequence similarity 216 member B)
- FAM81B (family with sequence similarity 81 member B)
- FOXJ1 (forkhead box J1)
- GAS2L2 (growth arrest specific 2 like 2)
- HOATZ (HOATZ cilia and flagella associated protein)
- LDLRAD1 (low density lipoprotein receptor class A domain containing 1)
- LRRC10B (leucine rich repeat containing 10B)
- LRRC18 (leucine rich repeat containing 18)
- LRRC23 (leucine rich repeat containing 23)
- LRRC43 (leucine rich repeat containing 43)
- LRRC46 (leucine rich repeat containing 46)
- LRRC71 (leucine rich repeat containing 71)
- LRRC74B (leucine rich repeat containing 74B)
- MAP3K19 (mitogen-activated protein kinase kinase kinase 19)
- MORN5 (MORN repeat containing 5)
- MROH9 (maestro heat like repeat family member 9)
- ODAD1 (outer dynein arm docking complex subunit 1)
- ODAD4 (outer dynein arm docking complex subunit 4)
- RIBC1 (RIB43A domain with coiled-coils 1)
- ROPN1L (rhophilin associated tail protein 1 like)
- RSPH1 (radial spoke head component 1)
- RSPH4A (radial spoke head component 4A)
- SAXO2 (stabilizer of axonemal microtubules 2)
- SAXO4 (stabilizer of axonemal microtubules 4)
- SNTN (sentan, cilia apical structure protein)
- SPEF1 (sperm flagellar and cilia associated 1)
- SPMIP6 (sperm microtubule inner protein 6)
- STOML3 (stomatin like 3)
- TEKT1 (tektin 1)
- TEKT2 (tektin 2)
- TEKT4 (tektin 4)
- TMEM190 (transmembrane protein 190)
- TMEM212 (transmembrane protein 212)
- TOGARAM2 (TOG array regulator of axonemal microtubules 2)
- TPPP3 (tubulin polymerization promoting protein family member 3)
- TTC16 (tetratricopeptide repeat domain 16)
- TUBA4B (tubulin alpha 4b)
- VWA3A (von Willebrand factor A domain containing 3A)
- VWA3B (von Willebrand factor A domain containing 3B)
- WDR38 (WD repeat domain 38)
- ZBBX (zinc finger B-box domain containing)
- ZMYND10 (zinc finger MYND-type containing 10)
